Organism: Saccharomyces cerevisiae S288C
Source: Gene Ontology annotations
Aspect: molecular function
Evidence codes: IBA biological aspect of ancestor; IDA direct assay; IEA electronic annotation

Genes annotated directly (3):
- RER2: contributes to, IDA PMID:25066056; IBA | enables, IDA PMID:11442630; IEA
- SRT1: contributes to, IDA PMID:25066056; IBA | enables, IDA PMID:11442630; IEA
- NUS1: contributes to, IDA PMID:25066056; IBA | enables, IEA

Complexes and other annotated entities (2):
- Dehydrodolichyl diphosphate synthase complex variant RER2: enables, IDA PMID:25066056
- Dehydrodolichyl diphosphate synthase complex variant SRT1: enables, IDA PMID:25066056

GO term: ditrans,polycis-polyprenyl diphosphate synthase [(2E,6E)-farnesyl diphosphate specific] activity
Catalysis of the reaction: (2E,6E)-farnesyl diphosphate + n isopentenyl diphosphate = a di-trans,poly-cis-polyprenyl diphosphate + n diphosphate.
Identifier: GO:0045547
Synonyms: dehydrodolichyl diphosphate synthase activity
Parent terms: is a prenyl diphosphate synthase activity
